Disease: Warburg micro syndrome 1
Species: Danio rerio
Database: Alliance of Genome Resources disease annotations
Description: A Warburg micro syndrome characterized by microcephaly, microphthalmia, microcornea, congenital cataracts, optic atrophy, cortical dysplasia, in particular corpus callosum hypoplasia, severely impaired intellectual development, spastic diplegia, and hypogonadism that has material basis in autosomal recessive inheritance of homozygous or compound heterozygous mutation in the RAB3GAP1 gene on chromosome 2q21.
Identifier: DOID:0110716
Synonyms: Micro Syndrome 1; WARBM1
Parent terms: is a Warburg micro syndrome
Evidence codes: IEA electronic annotation

Associated genes (1):
- rab3gap1 (RAB3 GTPase activating protein subunit 1): implicated via orthology, IEA based on RAB3GAP1 (Hsa)
